ZNF367 (zinc finger protein 367)
Homo sapiens, ChEA3 tissue library, fibroblast

Content: genes co-expressed with the factor in samples of this tissue

Co-expressed genes (300):
TCF19, RACGAP1, CEP55, UHRF1, TMPO, ANLN, E2F1, NCAPG2, MCMBP, NCAPD3, DEK, TOPBP1, TOP2A, KIF11, WDR76, FANCI, FEN1, RRM1, MCM4, NEMP1, SHCBP1, NSD2, MCM10, ATAD2, CENPI,
SMC2, CDK2, CDC45, PRC1, DTL, CDCA5, RRM2, KIFC1, RBL1, ASF1B, FAM111B, CENPO, TPX2, IQGAP3, MCM7, FIGNL1, LMNB2, MELK, USP1, PKMYT1, EXO1, MCM2, BRIP1, PCNA, MYBL1,
MKI67, TACC3, ECT2, RFWD3, HASPIN, DNAJC9, SPAG5, TOP3A, CIP2A, DHFR, DCK, DNMT1, FANCA, NCAPH, TRIP13, TYMS, RPA1, MCM5, MET, PLK4, POLA2, H2AX, PI4K2B, TFDP1, LMNB1,
CCNE2, JPT2, INCENP, YWHAH, GTSE1, KIF4A, NCAPG, NCAPD2, ERLIN1, CCNA2, CLSPN, ERCC6L, CDCA2, E2F8, POLA1, RP11-564D11.3, KIF24, KNTC1, ESPL1, RFC3, KIF15, KIF2C, LRRC59, SMC1A, MASTL,
PRIM1, SUZ12, ICMT, SMC4, SRSF1, SUV39H1, DIAPH1, POLQ, CENPN, SACK1D, ZWINT, RECQL4, CDC6, MYBL2, RAD54L, SLC43A3, EZH2, DONSON, DCLRE1B, TIMELESS, XRCC3, NUP153, CSE1L, ARHGAP11A, CDCA8,
SSRP1, SLBP, PURB, SAPCD2, LIG1, IPO7, HAUS6, RANGAP1, KIF18B, POLE, HMMR, POLD1, MCM3, KNL1, RFC4, NAA50, SGO2, XPO1, TUBA1B, DIAPH3, MTHFD1, TK1, SUPT16H, WDR62, HNRNPAB,
UAP1, BRCA2, KCNQ5, CKAP2L, UBA2, PSMC3IP, KPNB1, DDX21, GPD2, STIL, LIN9, NDC1, GMPS, RFC5, FANCG, PHF19, ALYREF, KIF23, TUBB4B, DEPDC1, NUP155, NUP188, RAD51AP1, MCM6, CENPQ,
SPDL1, RB1, HMGB2, KIF22, KIF14, AHCTF1, NSUN2, WDHD1, ZWILCH, CHTF18, PKN3, CKAP5, CCP110, HDGF, RBBP8, LIN54, BUB1, CDKN2C, PPM1G, CNTROB, PDS5A, ETF1, XPO6, PRKDC, SLC7A1,
MAPRE1, HSP90AA1, FOXM1, LRRC45, CCNF, CORO1C, CHAF1A, STAG1, SMCHD1, HNRNPK, CDC25A, GINS1, POC1A, CIT, NEIL3, ORC1, CTNNAL1, DHX9, AURKA, PPIF, DDX11, NUP50, NUF2, BUB1B, H2AZ2,
IPO5, CENPU, DPY19L1, DDIAS, ATAD3A, CANX, PPP3R1, CTPS1, NUP62, EIF4G1, SKA3, FBXO5, CBX1, SRRT, ASPM, U2AF2, BLM, SKA1, TROAP, HNRNPU, SPIN4, CDCA7, CDT1, RTEL1, KIF18A,
PTBP1, CCT6A, NUSAP1, TELO2, CCT5, CDCA4, HNRNPL, STOX1, BRME1, TUBB, CEP78, TMEM201, NEURL1B, TICRR, CEP85, RELT, RP5-966M1.5, ESCO2, ENO1, POGLUT3, SLFN11, BMAL2, SPANXD, UHMK1, TUBGCP3,
THOP1, HJURP, CENPF, CCDC15, TCOF1, RP11-767L7.2, CH17-223I5.7, RPS6KA4, KIF20A, SLF1, LY6K, DSN1, CBX3, CDK1, NUDT21, TFAM, SYNCRIP, HSPA8, RP11-744K17.3, PSMD2, KIF20B, CDC20, RTTN, MYO19, ODC1
